# abnormal forehead shape

Organism: Mus musculus
Source: Mouse Genome Informatics, Mammalian Phenotype annotations of single-gene genotypes

any anomaly in the characteristic surface outline or contour of the forehead

Genes whose perturbation gives this phenotype (1):
- Apaf1 (apoptotic peptidase activating factor 1): Apaf1<fog>/Apaf1<fog> PMID:9216040

Further genes annotated to more specific terms (17):
Tpo, Baz1b, Prickle1, Cycs, Rogdi, Pole4, Rb1, Col11a2, Kptn, Cdk2ap1, Cpap, Lrp2, Lhx2, Col2a1, Atr, pn, Nedd4

Identifier: MP:0030045
Parent terms: is a abnormal forehead morphology
Child terms with annotated genes: round forehead (2); flat forehead (3); sloping forehead (2); prominent forehead (9); frontal bossing (2)
